Gene set: major
Species: Homo sapiens
Database: Harmonizome dataset GeneRIF Biological Term Annotations
Set type: biological term
Association: gene-biological term associations from literature-supported statements describing functions of genes
Measurement: association by literature curation

Genes (2282):
ITGA2B, IL19, ALMS1, NXF1, SPINK5, PLAAT3, IL33, GHSR, RNF41, GJD2, LCE3C, CNOT2, MARCKS, CFLAR, LRP8, MIR182, DPY19L2, FGF2, DAO, CSF3, OPRD1, GPAM, HLA-C, ALPL, NCSTN,
SLC6A5, SP1, TNFSF8, GPX4, EGLN2, PAK2, HIF1AN, ATXN2, CDK5R1, GGCX, NR0B1, SRSF1, MYBBP1A, ABCC9, IL2RA, CDH7, SERPINE1, CGB5, AGTR1, ADIPOQ, CRYAB, TNFRSF6B, NFAT5, GPX2, NPM1,
ATR, CHEK1, PLAU, PRKCG, GP5, TALDO1, PIN1, PLPP3, MIR133B, TLR3, GH1, PDE4A, SLC11A1, GDNF, AP1M1, AXIN2, TCEA1, DNAJC5, TOP2A, LEPR, EPHA2, ABCB1, FHOD1, CCR2, PPARGC1B,
HSD17B4, SOD3, WASF2, PSEN1, GDF2, CD22, WRN, ZNF202, IL12A, PROC, SLC6A3, LAMP1, INHA, CHRM5, PRKACB, FANCM, FCGR2B, PRPH2, KRT35, FPGT, PPP3CC, OAZ1, GCDH, DLL4, CTPS2,
NR2C2AP, CCL5, PINK1, GABRA6, TACR2, TNNT2, MYH9, CD40, AZGP1, CTNNA3, EHD1, PRKCB, VCAN, MIR21, KCNN4, TAC1, MEFV, MPZ, CSF2RB, AK7, STX1A, LRP1, TNFSF13B, ZFYVE26, PFN1,
ATP1A1, IGHG1, NPPA, MUC2, NOD1, VAC14, CHN1, SLC6A8, IL6ST, KCNC1, SUV39H1, GYS1, ARNT, KCNK18, RNASEL, KCNMA1, DLC1, TYROBP, KCNA3, MEST, TACSTD2, CDK1, COL6A5, C9orf72, SFTPA2,
PDYN, LRRCC1, NOS2, FPR3, PA2G4, GATA1, TNF, FOXA2, DHFR, CRYGD, ITGAV, MYH6, RYR2, TLR10, NR5A2, APOBEC3G, HLA-G, CYB5R4, HTN3, SERPINA3, CD207, PPARGC1A, LGR5, SLC29A1, HAMP,
PAWR, MPZL1, PSMC5, NQO1, FERMT2, LGI1, IL21, DPYSL2, LGALS1, AKT2, CXCL11, MMAB, UGT2B7, FTO, ECM1, CALM1, SLC32A1, PTPRR, PRKCH, HAX1, POLK, ACE, CD80, BCR, MCL1,
HMGA2, MMP3, VAMP2, MSR1, XRCC1, C4BPB, SLC34A2, USP46, SLC4A1, CASP9, GDPGP1, ABCC1, RSPH1, TAAR6, DDIT3, TLR4, CEP192, GLRB, MYO7A, PNPLA2, CTNND1, KIF11, SCN10A, TBXA2R, PIK3R1,
COL27A1, ZIC2, MLXIPL, F7, RHBG, SECISBP2, TSLP, BSG, GPT, FREM3, EZR, NLGN4Y, SLC22A5, RARRES2, PCM1, SYN3, DIO2, PCBP1, CYP17A1, ACTR2, SPOCK2, GPR50, PEBP1, CYP11A1, P2RX7,
SETD2, DSTYK, DNMT1, SYT11, GSTP1, MLH1, PCSK9, AURKC, SRF, SLC2A1, TLR6, PDE4D, SERPINA6, HGF, STING1, NUP160, F11, ERCC2, SLC2A9, GNB3, NLRP1, SLC5A5, SEC14L2, TRAF1, SLC22A4,
POLB, IRS1, VNN1, MTHFD1, RGS4, SEMA3A, EP300, CALR, REG4, CAMLG, SIL1, TERT, SEPHS1, CREM, CYP2C8, SRD5A1, ICAM4, CP, PTGS1, NOG, FADS2, ADCY3, BIRC3, MST1, PLCB3,
HPN, GPX3, TGM4, APEX1, GSTO2, IDE, BIRC7, KCNQ1, PARM1, SERPINA1, ANO5, OGG1, TGFB2, HOGA1, CFH, BLK, CHRM3, P4HTM, PNKD, CCNB1, CD79B, BMP4, KIR2DS4, KRIT1, DNAH11,
CHMP1A, MC4R, BANK1, IFNL1, BRCA2, KCNJ8, BCL6, TACR1, SYN1, PDCD1, CXCL9, NRXN1, CDH1, PLA2G7, TLR2, MRE11, ANK1, DCTN1, ITPR1, ERCC5, HOXB7, PIK3CA, BMP15, KDM3A, LTF,
SRGAP3, IRF2, YBX1, FTH1, PTGER4, BTNL2, LATS2, RHO, CSF2, SRPK1, GFAP, CDC25C, CYP2J2, NEU1, H3-3A, APOB, MT-ND5, ITGA11, CLN3, FXN, LGALS3, RGS20, TRAF6, CEBPB, TNFSF10,
CDCA7L, MAB21L2, MFSD2A, OPRM1, CD200R1, MAOA, ETV6, MMP2, COX20, PIEZO1, IDO1, SYP, MAPK7, ERBB4, VAMP7, MESP2, MSLN, DUOX2, ACAN, ZBTB20, IL4R, MUC3A, MT-CO3, RPS6KA4, MESD,
DUSP4, UGT1A9, OLFML2A, EWSR1, NUP214, TIMP4, NR1I2, ADRA2B, ACTR3, PPA1, ITGB2, SLIT2, NOX1, SOAT1, PTBP1, ENG, CYP3A4, HTN1, SLC28A1, PRPF19, SLC7A5, PBX1, RFX1, STAT4, CD79A,
CD300A, BAX, CRHBP, SRP72, DUSP1, JUND, MSRA, IL9, CACNA1G, COCH, P2RY2, CYP26A1, DICER1, AMH, NLGN3, TPM2, CBX3, GABRE, HSP90AA1, ADAM17, PAFAH1B3, MFSD2B, FCGRT, ABCC8, EPRS1,
PPARG, SOX4, LPIN3, NRG1, S1PR1, USP17L2, GAA, ATL1, UCHL1, TTR, AKT1, SULT1E1, OLR1, ORAI1, FAS, MAPK1, MAPK13, TGM1, GAN, DCD, RAB5A, HS3ST2, RRP1B, SMARCA4, SLC26A4,
RXRA, APLNR, PFN2, FCRL6, TGFBR3, SLC25A12, AIFM1, ADAMTS10, IGFBP3, HOXA13, HS3ST4, GSTA1, SLC1A2, VIP, HTR3A, MMP1, STARD13, FBXW7, EXOC3L2, NOS1AP, EIF3M, HCRTR2, CD276, KISS1R, ADAMTS18,
AP3M1, CD163, DAPK1, SEPSECS, GDF3, SPHK1, SORBS1, LEFTY1, AAAS, ITGAM, BSCL2, CHRNA2, JMJD6, NEIL1, E2F1, FABP2, MYO9B, LCN1, MIR10A, AKR1B10, SLC40A1, CC2D1A, HBG2, DCAF1, GSTO1,
UTS2, MTNR1A, RUNX3, KLK4, ALAS2, ADAMTS13, CXCL2, MAP2K7, GIGYF2, TUBB3, CUL7, FANCB, PAH, HBS1L, CD99, RHCG, REEP5, CCDC39, SCARB1, HNF1A, MKI67, CANX, ADIPOR2, ADAMTS5, PTPN1,
HADH, THPO, GBA1, CKAP2L, TSHZ2, PSMD4, DDIT4, HIP1, BCCIP, FGFRL1, ELK1, HOXA4, ABCB11, CCND3, ARMS2, PRKCA, PTPRN2, SMUG1, BGN, CCM2, HMGB1, RN7SK, EPB41L4B, GRIN2B, GNB1,
NPC2, CPB2, SAT1, PITPNM3, AGER, CAPN3, KIF2C, INPPL1, NEFH, FOXP3, TYR, ZBTB49, PLPP5, FAIM, F2RL1, YARS1, GRIA3, PDIA2, KYAT3, FAAH, LOXL1, INSIG2, SLC39A4, PAPPA, KCNT1,
ECT2, CREBBP, RSAD2, MIR143, CHRNA7, MUC5AC, HTR1D, SVIP, TAP1, ALDH2, CYP2R1, RPS6KA2, CAMP, CYP2C9, RHOG, KIF18B, PCSK7, BDNF, APOA4, RPS6KB1, SDC3, NFKB2, NRAS, EIF4E, NPHS1,
IVL, MYO1E, PLK1, HEXA, KCND2, SIM1, ABCA13, KLRB1, DUSP12, INSIG1, SCN1A, PLTP, EPAS1, ALB, IGF1R, APOE, BID, VDR, COL4A1, HLA-B, ADD1, LRP2, JUN, YPEL4, FZD4,
NCEH1, CAND2, FGD4, NSD1, IL2RB, GP6, SLC45A2, SLC22A2, SNAP29, CYP19A1, TP53, P2RY1, PRKN, SMOX, GNAI1, PRKCE, SLC28A2, CD226, DHX36, SULT1A1, RCOR1, PIKFYVE, FKBP5, TAFAZZIN, HMGN2,
EQTN, TG, CD8A, GGT1, IL1A, CASR, SELP, FANCF, MIR655, NAT1, CDK2, PPME1, OXT, LPIN1, IRF5, GSTM1, ADORA1, GABRA3, CYP2A6, CTSZ, ACACB, GHRL, PRSS3, SERPINE2, MTHFR,
LBR, MYH4, CNTN2, EIF5A, DRD3, MDM2, SLC7A11, RPS6KA5, RGS10, MECP2, GRM2, HAVCR1, SMOC2, ZHX1, GRM1, NOTCH3, EDNRB, FANCA, KCNJ6, SFTPD, CASP3, HSPA1B, PCDH11X, RET, NRP1,
NR4A2, GJA1, MAP3K7, KIF5A, CCDC88A, EDA2R, FOSL2, RPA1, ITGB4, HOXA9, ADRA2C, MAPK8, KLC1, SDHB, MEN1, EDAR, CCBE1, FLNA, DPP4, LHPP, SLC28A3, KLK11, PRKAA2, PICK1, HLA-A,
SLC19A1, HAS2, RNASE3, SNAI2, MICB, TMX1, KCNH1, ADAMTS4, SYNE2, CDK6, MBL2, BST2, GDF9, HBEGF, BAK1, APCS, TRPV2, NR1H3, ZW10, FOXE1, ACVR1, HTR2A, IRF8, PCK1, SHC1,
KLRA1P, NTRK2, OPA1, CTPS1, CCN2, GLP1R, CACNA1C, HOXD4, ARHGAP33, ECE1, PSEN2, UGT2B15, TARDBP, ACE2, HDAC1, DNAJC13, FGF7, EIF4EBP2, RTEL1, SLC5A1, ADH1B, PRKAR1A, SLX4, PTK7, OPTN,
GPR143, ABCB9, ALK, RELN, VWF, SLC12A1, NFASC, GLI2, CLCN2, HBG1, TLR9, TFF2, ECA1, MUC16, CALCA, CA2, PIGV, TP53BP1, THAP1, TXN, CFD, RB1, PAX6, ERF, NR1H2,
S100A4, PCDH19, MYLIP, NANOG, CCL26, RAB7A, MAPK3, ZDHHC8, BCL2A1, GAB2, TGM2, GABRB1, RPS6KA6, NPC1L1, HLA-DQA1, WHRN, AVPR1B, SLCO1B1, IL18, CDKN1B, KRAS, PF4, EHMT2, JUNB, NDC80,
TNFSF15, GNB1L, LIPG, HLA-DRB3, APAF1, L1RE1, PDGFB, POLN, NDUFA1, PRKACA, ITK, DLG1, MICA, FOXM1, COL2A1, ACD, TEK, QKI, RAB27A, SERPINB5, HLA-DQB1, SMAD7, COL5A2, SOCS1, MCCC2,
C4B, LRRFIP1, C3, LDLR, ID2, CAPN10, IL10, CDX2, SMPD1, MIR381, F10, PTGDR, COPS5, HFE, ATP1A2, IL17F, KCNN3, ABCG8, AHSG, SRSF2, NR5A1, TTK, ZMPSTE24, ANO1, UGT2B17,
CDKN2A, ITGAL, MSH2, NCR3, PLA2G6, FN1, PRKCQ, SLC6A2, FURIN, MAOB, HADHA, CCR7, GJA3, NCR2, KRT19, ERCC6, CNR1, HIPK1, C1QBP, CFTR, ACTN4, SORL1, PLEKHA1, FGA, MRC1,
BCOR, GABRG2, CRYBB1, CLCN1, PRG2, SFTPB, DIO1, F9, NUP107, PAX5, EGFR, MIR221, FLCN, NOX5, UNG, FH, KIT, SLC1A3, ANK3, SHH, EYS, PSMB8, PTHLH, ATP13A2, MAPK14,
ACHE, TGFBR2, KIR2DL2, SERPINF1, SCT, GRM3, DTL, CSPG4, MCM9, TRPM2, IL17A, SLC2A10, KIR2DL3, CFHR5, STAT3, CRHR1, APOH, FGFR3, PIK3CG, TNFRSF1B, TOR1A, FCN2, STAT5B, TRDN, ITGA5,
ENPP1, IGFBP2, TMSB4X, CD40LG, NHERF2, HGS, GJB2, PROS1, BBC3, BMP10, BARD1, IL24, VASP, SKP2, ELN, TCF7L2, SMAD1, PRDM1, KCNQ1OT1, LINGO1, WNT4, SNX33, DOK2, OSM, PRMT1,
ADAM10, IRS2, CUL1, PDE8A, LAT, LIMD1, BMPR2, PMEL, CHUK, ANGPTL4, NES, PAFAH1B2, SP3, CRYAA, LILRB1, PON2, SLCO2B1, CYP2D6, PIK3CD, SDC1, HTR2C, APLP2, CYB5A, CXCR2, GP2,
MIR145, KRT86, TLR7, CLU, ERBB2, SGK1, GUCY2D, NTRK1, ACTN3, ROBO1, LILRB2, PARK7, HARS1, LCK, SLC22A6, TRAF3, COL5A1, TSHR, THRB, PAK4, XPC, COMMD1, CYP3A43, HBE1, IRF1,
SDSL, BCAM, MARK2, TNFRSF10A, TGM5, BDKRB1, TSC1, KAT5, TRPM1, FOXC1, IFNB1, RPS17, GRHL2, CTSG, CLIC1, AMPD1, CLINT1, RAB14, IFNA1, NLRP3, JAK2, HCRTR1, BOLL, DBH, SAA1,
EGLN1, RAN, SLC30A8, PLA2G2A, GRK2, ACTG1, GABRB2, NSD3, CYP1A2, MCCC1, TRIB3, IRF7, MUTYH, SLITRK1, SCN8A, SCNN1B, PALB2, AHR, KLHL10, ANKH, TNFSF18, DCK, AGTR2, BIRC6, H2AX,
COL11A1, IFNG, OPTC, NEWENTRY, C1QA, ABCA3, TSNAX, ISL1, PLA2G10, CD3G, IFNL2, GUCY1A2, RUVBL2, SCN9A, KCND3, CEACAM6, FGFR2, B3GLCT, OTOF, TGFBR1, TEF, APC, NPR3, PECAM1, SLC12A2,
ALAS1, NTF3, STK11, IL6, LTA, TOX3, COL1A1, MYBPC3, FCGR1A, GAB1, RASSF2, DMBT1, C4A, LNPEP, SOD2, FASN, IL13, SELPLG, BRCA1, GNG2, ASCC1, CARD8, SPTLC1, CCNA2, SERPINA12,
PPP4C, GNAL, GRIA1, PIP5K1C, HMGCR, ADRB1, CYP26B1, NGFR, IFIH1, GMNN, BPI, ULK1, KLF11, G6PC2, ATP2B1, F2R, SLC9A1, MYT1L, TNFRSF11B, SFRP5, RBP4, RARB, FOLH1, PRNP, BTG2,
FES, MIR499A, VAV2, LGALS12, DDC, FAM13A, MUC1, SFTPA1, MTOR, TJP1, CSF1, VAPB, HLA-E, POLG, MAFA, GAD1, SOST, PYY, BNIP3, NR1D1, EIF2AK3, SMAD4, MIR10B, NCAM1, ANXA2,
LPAR2, VIM, ASPN, PTX3, LEFTY2, SLC1A1, MAGEA4, EIF4EBP1, BTC, BFSP1, CSNK1E, ROR1, NCOA3, CHGA, MEX3B, PDGFA, TK2, ACLY, MYOCD, CEACAM5, SLC17A3, DISP1, SLC4A4, WT1, AKR1C3,
SIGMAR1, CDH5, GPD1L, SULT1A2, ALOX5, FCGR3B, GNRH1, NID2, KYAT1, UBE2E2, TFPI, EPHX1, LTB4R, GINGF3, TLR8, GLI1, SRGN, CEBPE, NFKBIA, MVK, RND3, CRY1, NELFE, TRIM5, SULT2A1,
LOC643387, POU2F3, SRR, SS18, MFRP, TENT4A, ALDH1A1, LYZ, PTPN22, DRD4, COL6A1, PON1, IPMK, P2RY12, DEL22Q11.2, SOCS3, FMO3, F2, SMN2, CYP2C19, GABRA1, SLC11A2, MOG, GC, SRPX2,
MTPAP, IL15, CAND1, CDH23, HADHB, LTA4H, CASK, RYR1, CARTPT, APOA2, UGT1A1, EIF2S1, CRHR2, AGT, PRLR, NDRG1, WNT5A, GYPA, NF2, NAT2, LAMA5, ARHGEF9, SP110, PDLIM5, UBL5,
CD1D, VDAC1, TFRC, GFER, VSNL1, DNMT3L, CILP, FDFT1, NPHS2, LRRC4, TFCP2, DRD2, BACE1, CCR5, IKBKB, B4GALT2, SEZ6L2, HDAC3, KLF4, ENO2, CYP1B1, PPP1R3A, MGARP, NR3C1, SLCO1B3,
SERPINB9, CXCL13, IL18BP, TBK1, CNGB3, RPL10, HEXB, SUCNR1, KCNK2, COL4A2, RETN, LPL, ALOX5AP, PRKX, PLXNA2, TAP2, UGT1A6, UGT1A, MVP, CTSD, BAG1, FUT4, HTR4, FBN1, CETP,
STX5, TNFSF11, MED12, TRA, ADRA1A, SREBF1, ABCA12, LCE3B, CREB1, CEBPA, KIR3DL2, IL15RA, NFE2L2, NF1, BAD, VKORC1, SPP1, HDAC6, H19, ALCAM, ABCA4, ADGRL1, CACNA1F, POMC, GLIS3,
NAIP, PKP2, CR1, PBRM1, CD14, NEDD4, TNNI3, ADRA1B, LYN, STK4, STMN1, ILK, GABRA2, TERF2, RHOBTB2, ROCK2, TNFRSF1A, HTR6, CYP7B1, KLK3, FAM161A, SMN1, MMEL1, GAL, CD46,
OPRK1, ADIPOR1, SLIT3, CLDN14, EFEMP1, TH, IKBKE, RYR3, IL9R, ORAI2, AURKA, HRH1, ERMARD, RAB1A, C5AR2, FSCN1, TNXB, HLA-DRB1, FAIM2, DNAH5, DCN, HTR1A, HOMEZ, PLD1, HSF1,
FXYD5, PTEN, SFRP1, SMAD3, AHCY, GPI, PPARA, SLC17A7, SIRT1, GRIA2, LHCGR, DLL3, FUT7, CTNNB1, APOBEC3C, ATP7B, CAPN2, ROBO3, VSX2, DUOX1, IFNLR1, ZFY, RHOA, SLC3A2, KCNJ10,
SMPD3, FANCL, BCL2, CDKN2AIP, ETS2, CSNK1D, ABCC2, EPO, MYH10, AIRE, PRDX6, GRIK1, FOXK2, GNE, GCM2, KRT4, CD44, TP63, MME, ALAD, WEE1, BCL9, HINT1, NHEJ1, VHL,
IL5, APOA1, NEUROG1, RECQL5, IPO5, SRD5A2, IL12B, PTK2B, PRKCSH, OBP2A, CSPP1, TNFRSF8, VEGFA, CYP3A5, XBP1, ITGA4, CD274, PLAT, FCGR2A, RAPH1, ITGB3, GNLY, STAT1, TRPM4, ATP1A3,
TTBK2, ELP1, KRT14, CYP7A1, PINX1, NBN, ASGR2, RASAL1, EEF1A1, SOX9, IL1B, NKX2-5, PRKD1, TREM1, ITGAE, IL2RG, APP, LDB3, HPRT1, ATOX1, MMP19, ADRA2A, S100A8, CYP11B2, FOS,
CERT1, ATP2B4, PAOX, RUNX1, FPR2, CCK, THBD, SERPING1, SULT1A3, LMX1B, IL6R, LGALS9C, CXCL12, ADAR, TP73, TRAF3IP2, CSF1R, ELANE, MYH7, IDH1, PARP2, PARP1, IGF2, PIM1, H4C16,
BCAR1, IREB2, ACTRT1, CD34, FBXO32, TPMT, IGF2R, ATN1, EGR2, TIMP3, SLC4A2, CDC25A, SLC6A4, GNAI2, PHF11, SKIC2, LYPLA2, MDM4, RSPO4, CD36, TRIM37, MIR493, PDGFC, TGFB1, AARS1,
FASLG, PELI1, NUPR1, BECN1, EDN1, ZHX2, CDT1, IL7R, SSX2, PER2, PRKRA, MDC1, SNX17, SPINK1, RAG1, ICAM1, MCHR2, SHANK3, SUMO2, ACTRT2, ABCG2, ICOS, IFNL3, PROM1, BRAF,
IS1, KCNK3, ALDH1A3, ZHX3, TSHZ3, RHCE, CCND2, PAPOLG, GRK3, NOTCH1, COMT, NME1, RHAG, PRKCD, CD200, RSF1, CYP27B1, IL17RD, TBX5, KIDINS220, PLAAT4, TLR1, TFAP4, UMPS, MYO5B,
PITX2, PIDD1, PTGES3, ANGPT1, PLAUR, ABL1, SDC2, STIM1, KLK10, FOXI1, PGR, S100A9, MMP7, ERCC3, NLGN4X, NEDD8, CDH2, DES, SRY, BGLAP, CALB2, MCAM, TIAL1, CSNK2A1, POLQ,
AR, GPX1, MCOLN2, IL7, GATA6, BCL3, XCL1, TXNIP, TIMP1, KRT17, ABCA1, PPP2CA, GCH1, KCNH2, ATOH7, FLG, WNT7A, ADH1C, HCK, CDC25B, RAB38, HSD17B10, TNFAIP6, CHEK2, CD28,
HPGD, TRPM7, CASP8, KCNE2, GCG, NOS3, PCSK1, RARA, RGS17, C5, GLUL, ABCC4, SLC15A1, C1QC, CACNA1A, GRN, GPR132, RUNX1T1, SLC10A1, UBR3, DCTN2, OASL, DHCR24, SP7, XRCC3,
LRRK2, BCL2L11, LIPE, PLA2R1, TSPYL1, MIR708, IL20, VCP, HDAC2, NGF, NR3C2, IGHG2, AANAT, RHOB, USH2A, AICDA, CYSLTR2, DNMT3B, FKBP4, CDK5, NDP, SATB1, NOTCH2, PLEKHA7, MAP2K1,
FGF14, MED1, TCN2, MCF2, CCL2, ST3GAL1, VAV1, ADCY8, FANCG, TWNK, ERBB3, NOXO1, FMR1, LPA, PLD2, YY1, DAZL, CD1A, CNTNAP2, MPL, CRABP2, B2M, CTSK, PCA3, MC1R,
TDG, CTHRC1, SUPT16H, MAP3K1, TPSAB1, CST6, TNFRSF10B, MSMB, BUB1B, CCDC40, YWHAE, MIR30A, HTT, TCF4, FLT3, MBP, NOS1, PRRT2, HGFAC, IRAK3, CHI3L1, AQP4, HOMER1, SNAI1, TMPRSS3,
LCAT, VPS35, BMF, IL4, FSHB, IL22, KMT2D, BANF1, CDHR1, AURKB, ITGAX, CDC7, NOTCH4, GIP, CTAG1B, GFPT1, HP, CXXC1, NLGN1, IFI16, SLC7A8, CCNT1, UCP1, PJVK, IGF2BP1,
ACACA, GPRASP1, F3, YY1AP1, IKZF1, KCTD10, CYP24A1, CDKN1A, TPH1, ATRX, FANCI, IL23R, KLF10, BRD4, COL3A1, RAPGEF3, SLC17A6, PDE4B, NUF2, TPM1, MPO, OTX2, CLEC7A, EEF2K, TPPP,
ADGRG1, MDK, PRKAG3, FGF23, GCK, SSX1, PICALM, KDR, SUFU, KCNK9, MARK4, FOSB, XIAP, CYP2S1, GAB3, CXCL10, CYP2E1, S100A10, SLC18A2, TGOLN2, PRIMPOL, MYB, ACTN2, GRIA4, MADD,
TXNL1, EHD3, DNMT3A, AHSP, CLDN6, C1QB, EPYC, CAV1, PHF13, BCHE, DKK2, SRC, IHH, CTTN, SLC20A2, PDE3A, MIP, SLC25A13, VCAM1, RNF213, IL32, NOD2, TYMP, LAMA3, HTR3B,
ADRM1, S100B, PADI2, MMP9, BEST1, MUC19, LPIN2, NEUROD1, TROAP, FRZB, ATF3, HCRT, ITGB1, CLSTN1, DNAJC6, ASAH2, TYRP1, CYP21A2, ADRB3, MBD2, HLA-DPB1, SNORD115-1, TIMP2, CXCR4, IL2,
POSTN, GDF15, CRK, EFHC1, SPI1, TTN, IL25, MIR26A1, EGF, GLO1, DAOA, ERG, ETFDH, HOMER2, HIC1, KCNE1, CTSS, CPE, CDK9, CPM, GALNT12, NLRP7, PLIN2, YWHAZ, LGSN,
RELA, MC2R, NFKB1, MLANA, LMNA, MARCO, MIR206, STH, GSN, EPB41, ABCA7, NID1, BPIFA1, PITX3, MRS2, TEC, PCLO, CD209, SNRPD3, PANK1, MAGEC2, CAMKMT, CD244, HMOX1, F5,
CTNND2, PPP1CA, SNCA, CGB3, CALY, HNF4A, UCP2, HSPA4, TINF2, CYSLTR1, PTGS2, PROCR, CD69, PTTG1, TREX1, SOD1, TFEB, IKZF2, CHRNB2, NPY, MMP14, PRKDC, SHMT1, CHD7, NNMT,
CYP2B6, TNK2, DNAJB1, SCGB2A1, PWAR4, LIMA1, TBX3, PIK3CB, HSD17B12, UMOD, TLR5, MARCHF1, IRF3, LEP, PDIA3, BCL11A, CXCL8, CHRNA4, QSOX2, KCNJ11, SPG11, PTGDS, ECE2, ADAM22, PRKD2,
ERCC1, IRF6, LPAR1, GPBAR1, IFNA2, PML, NPPB, SLC39A1, GSK3B, APOC1, CD1E, FGF21, AK8, NPY1R, APOL1, CLCN7, ING1, PADI4, C2, WNT2, REST, SOS1, CRP, CST3, MTR,
POR, RIGI, PHLPP2, BMP7, NRXN3, VSX1, ARF6, RRM1, GH2, EIF5A2, ENTPD3, INS, GJB6, UPF3B, VPS54, CD47, CASQ1, TRAF2, AVP, HLA-DMA, WFS1, CIP2A, KHDC3L, ANO3, TFPI2,
NAPEPLD, EGR1, CDA, YWHAQ, BIRC5, SCN5A, ZFP57, PPP1CB, HRAS, ITIH1, TERC, IRAK2, FOXO3, KDM4C, PRF1, CSNK1A1, CKM, ZEB1, LCN2, CIITA, KCTD13, SLC15A2, FOXP2, TNPO1, ITGB7,
DYNC2H1, SST, GCLM, CTCF, BICC1, TBC1D4, CD86, PTGIS, HSD11B1, CCND1, PDGFRA, SLC5A6, MITF, PSCA, DISC1, ENPP2, F12, GRIK3, RAB8A, CITED2, FZD9, ASGR1, ADA2, MUC4, KDM1A,
CRYGA, TRPV1, SRP68, BCL11B, SIRPA, IL21R, NODAL, NDUFA13, NEB, OCA2, GSTT1, ESPN, MAPT, IL11, SLC4A7, NUP98, MYOC, SOX2, PRSS56, MUC5B, UGT2B10, CHD4, SC5D, PLG, MIR16-1,
CLOCK, KLRK1, G6PD, DKK1, MSTN, BMP2, STAR, WDR5, ESR2, GHR, CFB, MMACHC, CRISPLD2, ST8SIA1, CBLB, ANGPT2, HTR5A, RAB6A, ARTN, PDC, CHRM2, NLRP12, CX3CR1, KCNK1, CD4,
KCNN2, CD74, ITGA3, CDC73, GP1BA, HIF1A, CAT, SNAP25, EDNRA, TNFSF14, KL, HSPA1A, HTRA2, TAL1, MBNL2, APOA5, RASSF1, IGF1, PRPF31, ADORA2A, IFNAR1, EIF2AK2, XPA, HTRA1, SHOX,
FGFR1, GZMB, MC3R, GALR1, NRF1, DIXDC1, S100P, HLA-DPA1, BRD2, CXCL1, STAT5A, NUCLEOLIN, TAPBP, CTBP2, CNR2, IGHA1, NAMPT, FUS, ESR1, PLIN1, ACO1, HTR1B, CCL25, MYC, TRB,
BCL2L2, ITGA6, RASSF5, CTBP1, USF1, VTN, POLL, PTPN11, LEF1, SOAT2, ATM, NOX4, HSPD1, HLA-DMB, GATA3, ADRB2, PCMTD1, GAD2, DMRT1, BDKRB2, CHAT, ACTA2, HSPA5, RAG2, FOXA1,
TGIF1, DCANP1, CCR3, PSMA4, CUX1, DMD, EZH2, NHERF1, ITPA, PLP1, RARG, BLM, G6PC3, SLC22A12, GABRB3, ATF6, L1CAM, PRSS8, CTLA4, UROS, MYCN, CYBB, HBB, ACTB, CCR4,
GLRX3, AIMP1, IRF9, SMARCB1, MTUS1, GMIP, GZMM, IL1RN, CBS, HNRNPU, HECTD2, CLDN9, SCEL, RBL1, HNRNPD, AMHR2, TNFRSF11A, HEY2, GRM7, BIK, KISS1, MIF, ITGA2, MASP2, PSORS1C2,
TPH2, RLN1, PEPD, DRD1, GUCY1A1, PCNT, GINS3
